GLYCINE
Homo sapiens, DGIdb

Targets (12):
- CYP2D6 (cytochrome P450 family 2 subfamily D member 6 (gene/pseudogene)): DTC
- CYP1A2 (cytochrome P450 family 1 subfamily A member 2): DTC
- GRIN2B (glutamate ionotropic receptor NMDA type subunit 2B): agonist; GuideToPharmacology
- GRIN2D (glutamate ionotropic receptor NMDA type subunit 2D): agonist; GuideToPharmacology
- GPRC6A (G protein-coupled receptor class C group 6 member A): agonist; GuideToPharmacology
- SLC38A4 (solute carrier family 38 member 4): GuideToPharmacology
- GRIN2C (glutamate ionotropic receptor NMDA type subunit 2C): agonist; GuideToPharmacology
- CYP3A4 (cytochrome P450 family 3 subfamily A member 4): DTC
- GRIN1 (glutamate ionotropic receptor NMDA type subunit 1): agonist; GuideToPharmacology
- CYP2C19 (cytochrome P450 family 2 subfamily C member 19): DTC
- GRIN2A (glutamate ionotropic receptor NMDA type subunit 2A): agonist; GuideToPharmacology, TTD
- CYP2C9 (cytochrome P450 family 2 subfamily C member 9): DTC
